# LATREPIRDINE

Organism: Homo sapiens
Source: Probes & Drugs

Targets (29):
- HTR6 (5-hydroxytryptamine receptor 6): inhibitor; biochemical pActivity 7.47; cellular pActivity 6.76
- DRD2 (dopamine receptor D2): biochemical pActivity 5.81; cellular pActivity 6.2
- CACNA1D (calcium voltage-gated channel subunit alpha1 D): biochemical pActivity 4.3
- HRH1 (histamine receptor H1): inhibitor; cellular pActivity 6.3
- ACHE (acetylcholinesterase (Yt blood group)): biochemical pActivity 4.35
- GRIN1 (glutamate ionotropic receptor NMDA type subunit 1): biochemical pActivity 4.86
- ADRA2C (adrenoceptor alpha 2C): biochemical pActivity 5.53
- ADRA2B (adrenoceptor alpha 2B): biochemical pActivity 7.34
- BCHE (butyrylcholinesterase): biochemical pActivity 5.1
- HTR2B (5-hydroxytryptamine receptor 2B): biochemical pActivity 6.22
- SIGMAR1 (sigma receptor chaperone 1): biochemical pActivity 5.88
- HTR2A (5-hydroxytryptamine receptor 2A): biochemical pActivity 6.14; cellular pActivity 7.21
- ADRA2A (adrenoceptor alpha 2A): biochemical pActivity 6.14; cellular pActivity 6.96
- CACNA1S (calcium voltage-gated channel subunit alpha1 S): biochemical pActivity 4.3
- HTR1D (5-hydroxytryptamine receptor 1D): biochemical pActivity 6.38
- HTR1E (5-hydroxytryptamine receptor 1E): biochemical pActivity 5.25
- ADRA1D (adrenoceptor alpha 1D): biochemical pActivity 6.12
- ADRA1B (adrenoceptor alpha 1B): biochemical pActivity 5.88
- HTR2C (5-hydroxytryptamine receptor 2C): biochemical pActivity 7.12; cellular pActivity 7.12
- HRH2 (histamine receptor H2): biochemical pActivity 6.67
- GRIN2B (glutamate ionotropic receptor NMDA type subunit 2B): biochemical pActivity 4.08
- CACNA1F (calcium voltage-gated channel subunit alpha1 F): biochemical pActivity 4.3
- CACNA1C (calcium voltage-gated channel subunit alpha1 C): biochemical pActivity 4.3
- ADRA1A (adrenoceptor alpha 1A): biochemical pActivity 6.8
- GRIN2A (glutamate ionotropic receptor NMDA type subunit 2A): biochemical pActivity 4.86
- HTR5A (5-hydroxytryptamine receptor 5A): biochemical pActivity 6.97
- HTR7 (5-hydroxytryptamine receptor 7): biochemical pActivity 8.1; cellular pActivity 8.1
- DNM1 (dynamin 1): biochemical pActivity 4.25
- DRD3 (dopamine receptor D3): biochemical pActivity 6.34
